Organism: Homo sapiens
Source: miEAA, miRPathDB GO Biological process mature

microRNAs (1):
hsa-miR-125a-5p

microRNA set: miRNA catabolic process
